Organism: Gallus gallus
Source: Gene Ontology annotations
Aspect: molecular function
Evidence codes: IEA electronic annotation

Genes annotated directly (1):
- ENDOV (endonuclease V): enables, IEA

Further genes annotated to more specific terms (11):
- DICER1 (dicer 1, ribonuclease III)
- DNA2 (DNA replication helicase/nuclease 2)
- DNASE1 (deoxyribonuclease 1)
- DNASE1L2 (deoxyribonuclease 1 like 2)
- DNASE1L3 (deoxyribonuclease 1 like 3)
- EXO1 (exonuclease 1)
- FAN1 (FANCD2/FANCI-associated nuclease 1)
- FEN1 (flap structure-specific endonuclease 1)
- GEN1 (GEN1, Holliday junction 5' flap endonuclease)
- LOC424727 (structure-specific endonuclease subunit SLX1-like)
- MGME1 (mitochondrial genome maintenance exonuclease 1)

GO term: DNA endonuclease activity, producing 5'-phosphomonoesters
Catalysis of the hydrolysis of ester linkages within deoxyribonucleic acids by creating internal breaks to yield 5'-phosphomonoesters.
Identifier: GO:0016888
Synonyms: endodeoxyribonuclease activity, producing 5' phosphomonoesters; endodeoxyribonuclease activity, producing 5'-phosphomonoesters
Parent terms: is a DNA endonuclease activity; is a hydrolase activity, acting on ester bonds
Child terms with annotated genes: deoxyribonuclease I activity (4); 5'-flap endonuclease activity (7)
